# negative regulation of dendritic cell differentiation

Organism: Bos taurus
Source: Gene Ontology annotations
Aspect: biological process
Evidence codes: IBA biological aspect of ancestor

Any process that stops, prevents or reduces the frequency, rate or extent of dendritic cell differentiation.

Genes annotated directly (1):
- TMEM176A (transmembrane protein 176A): involved in, IBA

Identifier: GO:2001199
Parent terms: is a negative regulation of leukocyte differentiation; is a regulation of dendritic cell differentiation
Regulates: negatively regulates dendritic cell differentiation
